# copper ion export

Organism: Mus musculus
Source: Gene Ontology annotations
Aspect: biological process
Evidence codes: IBA biological aspect of ancestor; IEA electronic annotation; IMP mutant phenotype; ISO sequence orthology; ISS sequence or structural similarity

The directed movement of copper ions out of a cell or organelle.

Genes annotated directly (3):
- Atp7a (ATPase, copper transporting, alpha polypeptide): acts upstream of or within, IMP (occurs in fibroblast) PMID:6542992 | involved in, IMP PMID:15634787; ISS; IBA; ISO; 1 more
- Atox1 (antioxidant 1 copper chaperone): involved in, ISO; IEA
- Atp7b (ATPase, copper transporting, beta polypeptide): involved in, IBA; ISO

Identifier: GO:0060003
Synonyms: copper export
Parent terms: is a copper ion transmembrane transport
